# Leukemia, Promyelocytic, Acute

Organism: Homo sapiens
Source: miEAA, HMDD precursor

microRNAs (22):
- hsa-let-7a-3
- hsa-let-7c
- hsa-let-7d
- hsa-mir-107
- hsa-mir-125b-1
- hsa-mir-126
- hsa-mir-142
- hsa-mir-146a
- hsa-mir-15a
- hsa-mir-15b
- hsa-mir-16-1
- hsa-mir-181a-2
- hsa-mir-181b-1
- hsa-mir-181b-2
- hsa-mir-181d
- hsa-mir-182
- hsa-mir-18b
- hsa-mir-223
- hsa-mir-342
- hsa-mir-34a
- hsa-mir-34b
- hsa-mir-34c
